Organism: Gallus gallus
Source: Gene Ontology annotations
Aspect: biological process
Evidence codes: IBA biological aspect of ancestor; IEA electronic annotation; ISS sequence or structural similarity

Genes annotated directly (4):
- EGLN1 (egl-9 family hypoxia inducible factor 1): involved in, IBA
- PARK7 (Parkinsonism associated deglycase): involved in, IEA; ISS
- EGLN3 (egl-9 family hypoxia inducible factor 3): involved in, IBA
- SIGMAR1 (sigma non-opioid intracellular receptor 1): involved in, ISS; IBA

Genes annotated directly: involved in, IEA (4):
- FAIM2
- TRIM2 (tripartite motif containing 2)
- PCSK9 (proprotein convertase subtilisin/kexin type 9)
- KIF14 (kinesin family member 14)

Further genes annotated to more specific terms (62):
A0A8V0YNK0, A0A8V0ZGA5, A0A8V0ZVA9, A0A8V1A7Z6, ACVR2B, ATF4, BACE1, BDNF, CASP2, CASP6, CASP7, CASP8, CHL1, CLCF1, CNTF, CNTFR, CRLF1, CTNNB1, EN1, EN2, FBXW7, FGF20, FOXB1, FZD1, FZD9,
GDNF, HIF1A, IGF1, IL10, IL6ST, ISL1, KDM2B, KDR, LOC419074, MCL1, NGF, NONO, NPPC, NTRK1, NTRK2, PARK2, PAWR, PINK1, PLXND1, POU4F1, PPT1, PRKCI, RETREG1, SEMA3E, SIX5,
SLC1A1, SOD2, STAT3, TGFB2, TMBIM1, TMBIM4, TOX3, UNC5B, VPS54, VSTM2L, WFS1, ZPR1

GO term: regulation of neuron apoptotic process
Any process that modulates the occurrence or rate of cell death by apoptotic process in neurons.
Identifier: GO:0043523
Synonyms: regulation of apoptosis of neuronal cells; regulation of apoptosis of neurons; regulation of neuron programmed cell death; regulation of neuronal cell programmed cell death; regulation of programmed cell death of neuronal cells; regulation of programmed cell death, neurons
Parent terms: is a regulation of apoptotic process
Regulates: regulates neuron apoptotic process
Child terms with annotated genes: negative regulation of neuron apoptotic process (52); positive regulation of neuron apoptotic process (16); regulation of oxidative stress-induced neuron intrinsic apoptotic signaling pathway (12); regulation of endoplasmic reticulum stress-induced neuron intrinsic apoptotic signaling pathway (2); regulation of motor neuron apoptotic process (2)
